receptor internalization involved in canonical Wnt signaling pathway (GO:2000286)
Mus musculus, miEAA, GO Annotations indirect mature

microRNAs (7):
mmu-miR-136-5p mmu-miR-17-5p mmu-miR-19b-3p mmu-miR-203-3p mmu-miR-297a-5p mmu-miR-301b-3p mmu-miR-340-5p
